Organism: Rattus norvegicus
Source: Alliance of Genome Resources disease annotations
Evidence codes: IEA electronic annotation

Associated genes (1):
- Col7a1 (collagen type VII alpha 1 chain): implicated via orthology, IEA based on COL7A1 (Hsa), Col7a1 (Mmu)

Disease: autosomal dominant dystrophic epidermolysis bullosa
An epidermolysis bullosa dystrophica that is characterized by recurrent blistering at the level of the lamina densa secondary to minor trauma, limited to the nails, hands, feet, knees, and elbows, and has material basis in autosomal dominant inheritance of mutation in the COL7A1 gene, which encodes a protein that assists assembly of type VII collagen.
Identifier: DOID:0080224
Synonyms: albopapuloid dominant dystrophic EB; Cockayne Touraine disease; DDEB; EBDCT; epidermolysis bullosa, Cockayne Touraine type; epidermolysis bullosa dystrophica, AD
Parent terms: is a autosomal dominant disease; is a epidermolysis bullosa dystrophica
Child terms with annotated genes: epidermolysis bullosa with congenital localized absence of skin and deformity of nails (1)
